Esophageal squamous cell, Esophageal, Esophageal Squamous Cell Carcinoma
Homo sapiens, CellMarker 2.0

Papers: A predominant enhancer co-amplified with the SOX3 oncogene is necessary and sufficient for its expression in squamous cancer. Nature communications 2021 (PMID 34880227)
Tissue: Esophageal
Condition: Esophageal Squamous Cell Carcinoma

Marker genes (1):
- SOX2 (SRY-box transcription factor 2): review (PMID 34880227)
